Organism: Candida parapsilosis CDC317
Source: Gene Ontology annotations
Aspect: molecular function
Evidence codes: IEA electronic annotation

Genes annotated directly (1):
- HUT1 (Hut1p): enables, IEA

GO term: UDP-galactose transmembrane transporter activity
Enables the transfer of a UDP-galactose from one side of a membrane to the other. UDP-galactose is a substance composed of galactose in glycosidic linkage with uridine diphosphate.
Identifier: GO:0005459
Parent terms: is a pyrimidine nucleotide-sugar transmembrane transporter activity
